macular degeneration
Rattus norvegicus, Rat Genome Database disease ontology annotations

A retinal degeneration characterized by gradual deterioration of light-sensing cells in the tissues at the back of the eye and has symptom vision loss.

Identifier: DOID:4448
Synonyms: macular degeneration of retina; macular degenerations; macular dystrophies; macular dystrophy; MACULAR DYSTROPHY WITH OR WITHOUT CONE DYSFUNCTION; MACULAR DYSTROPHY WITH OR WITHOUT EXTRAOCULAR FEATURES
Parent terms: is a retinal degeneration; is a Diseases of the Aged
Child terms with annotated genes: occult macular dystrophy (4); vitelliform macular dystrophy (6); bestrophinopathy (2); patterned macular dystrophy (4); retinitis pigmentosa 91 (3); retinal macular dystrophy (4); Sorsby's fundus dystrophy (1); congenital hypotrichosis with juvenile macular dystrophy (1); ectodermal dysplasia, ectrodactyly, and macular dystrophy syndrome (1); Kuhnt-Junius degeneration (32); degeneration of macula and posterior pole (72); macular retinal edema (16); X-Linked Macular Dystrophy (1); Geographic Atrophy (3); Macular Dystrophy with Central Cone Involvement (1); Macular Degeneration, Early-Onset (1)
Evidence codes: IAGP association of genotype and phenotype; IEP expression pattern; ISO sequence orthology

Genes annotated directly (98):
- C2 (complement C2): ISO from ClinVar PMID:1577763; ISO from CTD PMID:16518403; ISO PMID:17576744 | susceptibility, ISO PMID:16518403; ISO PMID:18806293; ISO PMID:22232432; 1 more
- Mbd2 (methyl-CpG binding domain protein 2): ISO PMID:24939308
- Sod1 (superoxide dismutase 1): ISO PMID:16844785 | susceptibility, ISO PMID:23848218
- Efemp1 (EGF-like fibulin extracellular matrix protein 1): ISO PMID:12242346; ISO PMID:17666404
- Gstm5 (glutathione S-transferase, mu 5): ISO PMID:22410570
- Cep290 (centrosomal protein 290): ISO from ClinVar PMID:16909394
- Crp (C-reactive protein): ISO PMID:16225921 | susceptibility, ISO PMID:20346514
- Prph2 (peripherin 2): ISO from ClinVar PMID:10627133; ISO PMID:14557182; ISO PMID:20335603
- Sod2 (superoxide dismutase 2): ISO PMID:17898259
- Cerkl (CERK like autophagy regulator): ISO from ClinVar PMID:25741868
- Timp3 (TIMP metallopeptidase inhibitor 3): ISO from CTD PMID:26691988
- Crb1 (crumbs cell polarity complex component 1): ISO PMID:24432192; ISO from ClinVar PMID:29391521
- Crx (cone-rod homeobox): ISO from ClinVar
- Dyrk1a (dual specificity tyrosine phosphorylation regulated kinase 1A): ISO from ClinVar PMID:25944381
- Nqo1 (NAD(P)H quinone dehydrogenase 1): ISO PMID:23276910
- Afg3l2 (AFG3 like matrix AAA peptidase subunit 2): ISO from ClinVar PMID:20725928
- Cx3cr1 (C-X3-C motif chemokine receptor 1): ISO PMID:15208270; ISO PMID:15944936; ISO PMID:17652758; 1 more
- Samd7 (sterile alpha motif domain containing 7): ISO from OMIM; ISO from ClinVar PMID:25741868
- Cdkn1b (cyclin-dependent kinase inhibitor 1B): ISO PMID:20054800
- Eln (elastin): ISO PMID:16123400
- Cfb (complement factor B): ISO from ClinVar PMID:1577763; ISO from CTD PMID:16518403; ISO PMID:18806293; 4 more | susceptibility, ISO PMID:22232432
- Serpine1 (serpin family E member 1): ISO PMID:17675241
- C9 (complement C9): ISO from CTD PMID:24036952
- Naa10 (N(alpha)-acetyltransferase 10, NatA catalytic subunit): ISO from ClinVar PMID:25741868
- Cd36 (CD36 molecule): IAGP PMID:18288886
- Serpinf1 (serpin family F member 1): IEP PMID:21191149; ISO PMID:16019000
- Cacng3 (calcium voltage-gated channel auxiliary subunit gamma 3): susceptibility, ISO PMID:21169531
- Cdhr1 (cadherin-related family member 1): ISO from ClinVar PMID:23044944
- Bax (BCL2 associated X, apoptosis regulator): ISO PMID:20054800
- Flt1 (Fms related receptor tyrosine kinase 1): ISO PMID:21731737
- Adipor1 (adiponectin receptor 1): ISO PMID:22387454
- Ercc2 (ERCC excision repair 2, TFIIH core complex helicase subunit): susceptibility, ISO PMID:20375340
- Tnfrsf10b (TNF receptor superfamily member 10b): ISO from CTD PMID:21909106
- Sirt1 (sirtuin 1): ISO PMID:21890195
- Atic (5-aminoimidazole-4-carboxamide ribonucleotide formyltransferase/IMP cyclohydrolase): ISO from ClinVar PMID:15114530
- Kcnv2 (potassium voltage-gated channel modifier subfamily V member 2): ISO from ClinVar PMID:25741868
- C3 (complement C3): ISO from CTD PMID:17767156; ISO PMID:18325906; ISO PMID:20157618; 1 more
- Sqstm1 (sequestosome 1): ISO from CTD PMID:23922739
- Ppargc1a (PPARG coactivator 1 alpha): ISO PMID:23335958
- Srsf10 (serine and arginine rich splicing factor 10): ISO PMID:24098751
- Cnga3 (cyclic nucleotide gated channel subunit alpha 3): ISO from ClinVar PMID:11536077
- Ccr2 (C-C motif chemokine receptor 2): ISO PMID:16857270
- Htra1 (HtrA serine peptidase 1): ISO from ClinVar PMID:18164066 | susceptibility, ISO PMID:22618592
- Cdkn1a (cyclin-dependent kinase inhibitor 1A): ISO PMID:20054800
- Hspa8 (heat shock protein family A (Hsp70) member 8): ISO PMID:19684010
- Tyr (tyrosinase): ISO from ClinVar PMID:25577957
- Rlbp1 (retinaldehyde binding protein 1): ISO from CTD PMID:30742112
- C1qtnf5 (C1q and TNF related 5): ISO from CTD PMID:16123441
- Esr1 (estrogen receptor 1): ISO PMID:17325140
- Slc16a8 (solute carrier family 16 member 8): ISO from CTD PMID:26691988
- Impg1 (interphotoreceptor matrix proteoglycan 1): ISO from ClinVar PMID:28041643
- Nfe2l2 (NFE2 like bZIP transcription factor 2): ISO PMID:21559389; ISO PMID:23276910
- Ush2a (usherin): ISO from ClinVar PMID:10090909; ISO from ClinVar PMID:10729113
- Cryab (crystallin, alpha B): treatment, IEP PMID:25483086
- Cfi (complement factor I): ISO from CTD PMID:23685748; ISO PMID:23685748 | disease progression, ISO PMID:22815349
- Pde6b (phosphodiesterase 6B): ISO from ClinVar PMID:25741868
- mt-Nd4 (NADH dehydrogenase 4, mitochondrial): ISO PMID:19434233
- Bad (BCL2-associated agonist of cell death): severity, ISO PMID:22773904
- Nmnat1 (nicotinamide nucleotide adenylyltransferase 1): ISO from CTD PMID:22842229
- Gstm1 (glutathione S-transferase mu 1): ISO PMID:22410570 | susceptibility, ISO PMID:21212706
- Vegfa (vascular endothelial growth factor A): ISO from CTD PMID:15788408
- Ccl2 (C-C motif chemokine ligand 2): ISO PMID:14566334; ISO PMID:17652758; ISO PMID:24142887 | severity, ISO PMID:22172228
- Kdr (kinase insert domain receptor): ISO PMID:21731737 | treatment, ISO PMID:24365177
- Rp1l1 (RP1 like 1): ISO from ClinVar PMID:20826268
- Mmp9 (matrix metallopeptidase 9): ISO PMID:22490043 | severity, ISO PMID:22773904
- Bmp4 (bone morphogenetic protein 4): ISO PMID:19158083
- Il17a (interleukin 17A): ISO PMID:21762495 | susceptibility, ISO PMID:25028103
- Ap5b1 (adaptor related protein complex 5 subunit beta 1): ISO from ClinVar PMID:25741868
- Prdm13 (PR/SET domain 13): ISO from ClinVar PMID:25741868
- Thrb (thyroid hormone receptor beta): ISO from ClinVar PMID:25741868
- Tlr4 (toll-like receptor 4): ISO from CTD PMID:15829498 | susceptibility, ISO PMID:15829498
- Ptch1 (patched 1): ISO from ClinVar PMID:25741868
- Mir23a (microRNA 23a): ISO PMID:21693609
- Hic1 (HIC ZBTB transcriptional repressor 1): ISO from CTD PMID:30742112
- Mmp2 (matrix metallopeptidase 2): susceptibility, ISO PMID:18359774
- Gsr (glutathione-disulfide reductase): ISO PMID:7803358
- Gphn (gephyrin): ISO from ClinVar PMID:16269441
- Fas (Fas cell surface death receptor): severity, ISO PMID:9488273
- Best1 (bestrophin 1): ISO from ClinVar PMID:10331951; ISO from ClinVar PMID:10737974; ISO PMID:9662395
- Rab28 (RAB28, member RAS oncogene family): ISO from ClinVar PMID:23746546
- Ercc6 (ERCC excision repair 6, chromatin remodeling factor): ISO from CTD PMID:16754848 | onset, ISO PMID:21072178
- Glmn (glomulin, FKBP associated protein): ISO from ClinVar PMID:25741868
- Parp12 (poly (ADP-ribose) polymerase family, member 12): ISO from CTD PMID:30742112
- Cfh (complement factor H): ISO from CTD PMID:16518403; ISO PMID:17517971; ISO PMID:21909106; 1 more | disease progression, ISO PMID:17456821 | susceptibility, ISO PMID:16379025; ISO PMID:16877387; ISO PMID:23362846; 1 more
- Serping1 (serpin family G member 1): ISO PMID:20576771; ISO PMID:21852020 | susceptibility, ISO PMID:20606025
- Rpgr (retinitis pigmentosa GTPase regulator): ISO from ClinVar PMID:10932196; ISO from CTD PMID:12160730
- Abca4 (ATP binding cassette subfamily A member 4): ISO from ClinVar PMID:10090887; ISO from CTD PMID:16968212 | susceptibility, ISO PMID:9295268
- Impg2 (interphotoreceptor matrix proteoglycan 2): ISO from ClinVar PMID:20673862
- Atf6 (activating transcription factor 6): ISO from ClinVar
- Mir184 (microRNA 184): ISO from CTD PMID:35690295
- Apoe (apolipoprotein E): ISO from GAD PMID:15118671; ISO PMID:16079201; ISO from CTD PMID:16453339 | susceptibility, ISO PMID:12567264; ISO PMID:19384966
- Tra2b (transformer 2 beta): ISO PMID:24098751
- Topors (TOP1 binding arginine/serine rich protein, E3 ubiquitin ligase): ISO from ClinVar PMID:25741868
- Ubap1l (ubiquitin associated protein 1-like): ISO from ClinVar PMID:25741868
- Adamts2 (ADAM metallopeptidase with thrombospondin type 1 motif, 2): ISO from ClinVar PMID:25741868
- Opa1 (OPA1, mitochondrial dynamin like GTPase): ISO from ClinVar PMID:11440989
- Camta1 (calmodulin binding transcription activator 1): ISO from ClinVar PMID:25741868
- Pon1 (paraoxonase 1): ISO PMID:23432778 | susceptibility, ISO PMID:22956172; ISO PMID:23538572

Shown not to apply (12):
- Apoe : no association, ISO PMID:10859513
- C2 : no association, ISO PMID:19169232; ISO PMID:22273503; ISO PMID:23112567
- Ccr2 : no association, ISO PMID:18172114
- Cfb : no association, ISO PMID:18806293; ISO PMID:22273503
- Cfh : no association, ISO PMID:16710702
- Cfi : no association, ISO PMID:23900096
- Cx3cr1 : no association, ISO PMID:22816662; ISO PMID:25050486
- Efemp1 : no association, ISO PMID:17872905
- Mmp2 : no association, ISO PMID:23536957
- Pon1 : no association, ISO PMID:15488805; ISO PMID:15774926
- Serping1 : no association, ISO PMID:19169411; ISO PMID:20606025; ISO PMID:21526158
- Tlr4 : no association, ISO PMID:18172114; ISO PMID:19628747

Further genes annotated to more specific terms (60):
- Igf1 (insulin-like growth factor 1)
- Anxa5 (annexin A5)
- Rdh8 (retinol dehydrogenase 8)
- Snrnp200 (small nuclear ribonucleoprotein U5 subunit 200)
- Cst3 (cystatin C)
- Pdgfb (platelet derived growth factor subunit B)
- Igf1r (insulin-like growth factor 1 receptor)
- Hmcn1 (hemicentin 1)
- Alms1 (ALMS1, centrosome and basal body associated protein)
- Rp2 (RP2 activator of ARL3 GTPase)
- Timp1 (TIMP metallopeptidase inhibitor 1)
- Lrit3 (leucine-rich repeat, Ig-like and transmembrane domains 3)
- Flvcr1 (FLVCR choline and heme transporter 1)
- Abcb4 (ATP binding cassette subfamily B member 4)
- Dct (dopachrome tautomerase)
- Clec3b (C-type lectin domain family 3, member B)
- Ndp (norrin cystine knot growth factor NDP)
- Ski (Ski proto-oncogene)
- Mfsd8 (major facilitator superfamily domain containing 8)
- Cryba1 (crystallin, beta A1)
- Mthfr (methylenetetrahydrofolate reductase)
- Cd46 (CD46 molecule)
- Gstt1 (glutathione S-transferase theta 1)
- Saxo6 (stabilizer of axonemal microtubules 6)
- Hgsnat (heparan-alpha-glucosaminide N-acetyltransferase)
- Fbn2 (fibrillin 2)
- Fgd6 (FYVE, RhoGEF and PH domain containing 6)
- Elovl4 (ELOVL fatty acid elongase 4)
- Col2a1 (collagen type II alpha 1 chain)
- Mapk8 (mitogen-activated protein kinase 8)
- Fbln5 (fibulin 5)
- Fgfr1 (Fibroblast growth factor receptor 1)
- Tlr2 (toll-like receptor 2)
- Chst6 (carbohydrate sulfotransferase 6)
- Cdh3 (cadherin 3)
- Fgf2 (fibroblast growth factor 2)
- Ctnna1 (catenin alpha 1)
- Vldlr (very low density lipoprotein receptor)
- Epo (erythropoietin)
- Gstp1 (glutathione S-transferase pi 1)
- Igfbp2 (insulin-like growth factor binding protein 2)
- Capn5 (calpain 5)
- Mir210 (microRNA 210)
- Cngb3 (cyclic nucleotide gated channel subunit beta 3)
- Clu (clusterin)
- Pdgfrb (platelet derived growth factor receptor beta)
- Mapkapk3 (MAPK activated protein kinase 3)
- Prom1 (prominin 1)
- Il6 (interleukin 6)
- Tlr3 (toll-like receptor 3)
- Apoh (apolipoprotein H)
- Vps13b (vacuolar protein sorting 13 homolog B)
- Hif1a (hypoxia inducible factor 1 subunit alpha)
- Elac2 (elaC ribonuclease Z 2)
- Cfhr1 (complement factor H-related 1)
- Mc1r (melanocortin 1 receptor)
- Nos3 (nitric oxide synthase 3)
- Loxl1 (lysyl oxidase-like 1)
- Timp2 (TIMP metallopeptidase inhibitor 2)
- Il6r (interleukin 6 receptor)
